Transcription factor: ZNF728 (zinc finger protein 728)
Species: Homo sapiens
Database: ChEA3 tissue library, other lower GI
Content: genes co-expressed with the factor in samples of this tissue

Co-expressed genes (300):
RP11-724O16.1, SEPTIN14P4, RP11-611L7.2, POLR2KP1, RP11-242D8.2, TRIM60P18, CATSPERE, ZNF726, DUXAP1, RP11-478C6.6, CTD-2623N2.3, SMIM17, RP11-458F8.1, RP11-517P14.7, OSTCP1, RP13-210D15.8, RP11-255H23.5, VN1R83P, PPP1CB, TTC14, RP11-562I5.1, VN1R85P, RP11-258C19.4, KLRF1, BMI1,
AC073415.2, RP11-678L1.1, RP11-365F18.6, FGFR1OP2, BNIP3P11, ZNF676, RP11-562I5.2, PCNP, RP1-7G5.5, RANP4, DPY19L2P4, DCD, TRA2A, RP3-468K18.6, CNTNAP3P1, RAB6C, RP11-167N4.4, FOXD4L5, RP11-266L9.3, ZNF204P, PTGES3, SLC25A36, YAP1, RP11-454L9.2, DENR,
GOLGA8CP, SCML2P2, RP11-390G14.1, IFT80, MTATP6P26, ZNF878, AL138706.1, ZFP2, GOLGA8J, MTND5P28, NOXRED1, LRRIQ3, SRSF10, CTD-2062F14.2, MTND6P21, ZRANB2, ENPP5, SPATA2P1, CGGBP1, DPY19L2P1, BBS10, RP11-110I1.5, AC005776.1, ZNF840P, TAS2R10,
AC126544.4, RP11-686D22.3, CTC-412M14.5, JRKL, RP3-418A9.3, BNIP3P17, VPS26A, NAP1L1, YWHAZP4, FMR1, RFX3, MTX3, SEPTIN14, GTF2A1, ZNF729, GPR135, CTD-2561J22.2, B3GALNT1, RP11-488L18.4, RP11-475C16.1, MSH4, ANKRD26P4, TLCD4-RWDD3, DPY19L2, SPCS3,
AC008914.1, ZNF326, LRRC39, EIF3EP1, PURB, RP3-382I10.7, C2orf66, EIF1AX, ZDHHC17, TIGD7, ZNF117, ZNF107, SYNCRIP, ERVFRD-3, RP11-797H7.1, RP11-814E24.3, MSTN, RAB6C-AS1, ACTR2, SYCP2, RP11-798G7.4, ZBTB26, C18orf54, MT-ATP8, CCDC82,
AC069282.6, ZNF770, RP11-64D22.1, RP11-382D8.3, ZNF816-ZNF321P, TMEM123, RP1-39G22.4, SLC68A2P, SFPQ, HTR1F, SETP17, RP4-785G19.2, ZBTB6, FAM199X, OOSP1P2, AC026348.1, RP11-397J20.1, ZNF670, AK3P2, DSCC1, AC008746.5, BMS1P16, RP11-326C3.16, FAM76B, ZNF781,
NIPSNAP3B, OCLM, RP11-526D8.11, ELOCP19, CYYR1, DDX6, IPO7, NXT2, VN1R108P, RP4-800G7.3, POLI, EFCAB7, ZNF732, RNF146, TRMT13, RP11-379B18.1, RP11-586E1.1, RP11-1365D11.1, CHORDC1, SLC22A16, RFXAP, RP11-210N13.1, SPTSSB, FGF8, NFYB,
RPL31P52, AP1S2, CTB-16J4.1, INSL4, TMEM167B, GTF2H2C_2, AC007000.10, TSLIG3B, ATG4C, RP11-410L14.1, STAM2, PNISR, RUMY4, UBE2Q2, DCAF17, CHIC1, SLCO1B7, IMPG1, SET, ARL6, NUCKS1, MBLAC2, UFM1, IGIP, NHS,
TIMM9P2, CBFB, FBXO11, LLNLF-18A12.1, AC087350.1, KATNBL1P6, ZNF92, RP11-728K20.1, CTD-2331H12.5, AL109927.1, CTC-471J1.10, PCDHB4, TAF1A, SOCS4, TMEM263, RP11-349G13.3, RP11-537E18.1, HNRNPH1, TDRD6, QKI, ARL15, NMD3P1, MAGOH2P, MTCO3P17, RP11-536L3.4,
PABPC4L, RP11-30L15.4, ZNF354C, ZNF10, AC006116.22, KARS1P3, TAS2R20, FAR1, ZNF25, MTND4LP14, BCLAF1, PLEKHG7, DCUN1D4, SCOC, HMGB1, TMED10, RP11-474D14.2, RPS3AP53, RRM2P3, SGPP1, RP11-3B12.4, MYBL1, CCNJ, RAD23B, LRRC70,
MICU2, VAMP4, RP11-219A15.1, BNIP3P39, SAR1A, MSANTD3-TMEFF1, CTD-2124B8.2, RP11-804F13.2, ZNF727, NUDT21, ASNSP3, ZBED8, RP3-408N23.4, TRUB1, RPE, RP11-568K15.2, ARL13A, EMC2, RP11-995C19.2, AC004004.2, MATN3, GS1-124K5.7, SPATA9, RP11-91P24.3, CLK1,
ZNF449, TRAPPC6B, AC026369.1, HNRNPA3P12, OR10AE1P, CTC-493P15.2, ZBTB33, MTND3P10, GOPC, ZNF572, EIF4A2P1, ZNF209P, PAX6, AACSP1, TMEM167A, RBAK, ZFP69, UBE2E1, ATP5PBP5, TEX30, GLMN, SERTM1, RAB5A, TRIM60P17, PAIP1P1
